Methanol
Homo sapiens, Harmonizome dataset CTD Gene-Chemical Interactions

Link: http://ctdbase.org/detail.go?type=chem&acc=D000432
Set type: chemical
Association: gene-chemical associations by manual literature curation
Measurement: association by literature curation

Genes (24):
ACHE ADH1A ADH1B ADH1C ATP5F1A CAT CRYAB CRYBA2 CRYBB3 CSF2 ESR1 GAPDH HSPD1 IFNG IL1B IL2 IL4 MYL1 MYL11 NFATC2 RCVRN SNCB SULT1A1 TNF
